Disease: Nizon-Isidor syndrome
Species: Homo sapiens
Database: GenCC gene-disease validity submissions
Identifier: MONDO:0030030

Genes (1):
- MED12L (mediator complex subunit 12L): moderate (autosomal dominant, Ambry Genetics); definitive (autosomal dominant, ClinGen) PMID:23575864 PMID:31155615; moderate (autosomal dominant, Illumina) PMID:28778422 PMID:31155615; strong (autosomal dominant, Labcorp Genetics (formerly Invitae)) PMID:26468330 PMID:31155615
